# molybdenum cofactor guanylyltransferase activity

Organism: Pseudomonas aeruginosa PAO1
Source: Gene Ontology annotations
Aspect: molecular function
Evidence codes: IEA electronic annotation

Catalysis of the reaction GTP + molybdenum cofactor = diphosphate + guanylyl molybdenum cofactor.

Genes annotated directly (1):
- mobA (molybdenum cofactor guanylyltransferase): enables, IEA

Identifier: GO:0061603
Parent terms: is a guanylyltransferase activity
